Organism: Homo sapiens
Source: DisGeNET, all sources
Class: Mental or Behavioral Dysfunction

Score 0.3 or more (6):
- CYP2D6 (cytochrome P450 family 2 subfamily D member 6 (gene/pseudogene))
- CYP17A1 (cytochrome P450 family 17 subfamily A member 1)
- GRIA1 (glutamate ionotropic receptor AMPA type subunit 1)
- GRIA3 (glutamate ionotropic receptor AMPA type subunit 3)
- GRIK2 (glutamate ionotropic receptor kainate type subunit 2)
- PRL (prolactin)

Score below 0.1, mostly text-mined (1):
FEZF1

Disease: Hypoactive Sexual Desire Disorder
UMLS: C0020594
